# elongated multinucleate vegetative cell

Organism: Schizosaccharomyces pombe
Source: PomBase single-locus phenotype annotations

A cell phenotype observed in the vegetative growth phase of the life cycle in which a cell contains more than one nucleus, is longer than normal, and has a greater length:diameter ratio than normal.

Genes whose perturbation gives this phenotype (18):
- myp2 (Myo3-like myosin II heavy chain myp2): myp2delta (deletion, microscopy) PMID:20110347; myp2+ (wild_type, Overexpression, microscopy) PMID:9459302
- fkh2 (DNA-binding forkhead transcription factor Fkh2): fkh2+ (wild_type, Overexpression, microscopy) PMID:15302827
- cdc4 (myosin II light chain cdc4): cdc4-8 (amino_acid_mutation, Not assayed or wild type, microscopy) PMID:7622565
- sid4 (SIN component scaffold protein Sid4): sid4-SA1 (amino_acid_mutation, Not assayed or wild type, microscopy) PMID:40027523; sid4-459 (partial_nucleotide_deletion, Not assayed or wild type, microscopy) PMID:40027523
- fim1 (fimbrin): fim1-EA1 (partial_amino_acid_deletion, Overexpression, microscopy) PMID:11694585
- myo2 (myosin II heavy chain myo2): myo2+ (wild_type, Overexpression, microscopy) PMID:9415380
- mid1 (anillin-related medial ring protein Mid1): mid1-deltaF (unknown, Not assayed or wild type, microscopy) PMID:15743909
- cdc8 (tropomyosin): cdc8-27 (amino_acid_mutation, Not assayed or wild type, microscopy) PMID:20110347; cdc8::ura4+ (disruption, Not assayed or wild type, microscopy) PMID:1436080
- cdc12 (cytokinetic formin Cdc12): cdc12-112 (amino_acid_mutation, Not assayed or wild type, microscopy) PMID:15743909
- cdc3 (profilin): cdc3-124 (amino_acid_mutation, microscopy) PMID:8207058
- cdc11 (SIN component scaffold protein cdc11): cdc11-B1 (amino_acid_mutation, Not assayed or wild type, microscopy) PMID:40027523; cdc11-A7 (amino_acid_mutation, Not assayed or wild type, microscopy) PMID:40027523; cdc11-123 (amino_acid_mutation, Not assayed or wild type, microscopy) PMID:40027523; 8 more
- cdc15 (F-BAR domain protein Cdc15): cdc15-140 (unknown, Not assayed or wild type, microscopy) PMID:958201; cdc15-287 (amino_acid_mutation, Not assayed or wild type, microscopy) PMID:958201
- byr4 (two-component GAP Byr4): byr4-7A (amino_acid_mutation, Not assayed or wild type, microscopy) PMID:24920823
- sds23 (protein sds23): sds23delta (deletion, cell growth assay) PMID:8978689
- mga2 (IPT/TIG ankyrin repeat-containing transcription regulator): mga2delta (deletion, microscopy) PMID:33419777
- pom2 (DYRK family protein kinase Pom2): pom2+ (wild_type, Overexpression, microscopy) PMID:22174761
- cdc14 (SIN component Cdc14): cdc14-118 (amino_acid_mutation, Not assayed or wild type, microscopy) PMID:38989013; cdc14-118 (amino_acid_mutation, Not assayed or wild type, microscopy) PMID:958201
- act1 (actin): cps8-188 (amino_acid_mutation, Not assayed or wild type, microscopy) PMID:10547441

Further genes annotated to more specific terms (55):
- mbx1 (DNA-binding transcription factor, MADS-box Mbx1)
- ain1 (alpha-actinin)
- ppc89 (protein Ppc89)
- nda3 (beta-1 tubulin)
- nak1 (PAK-like kinase Nak1)
- rad24 (14-3-3 protein Rad24)
- cdc7 (serine/threonine protein kinase SIN pathway Cdc7)
- stg1 (SM22/transgelin-like actin-modulating protein Stg1)
- mkh1 (MEK kinase (MEKK) Mkh1)
- bgs1 (primary septum and spore wall linear 1,3-beta-glucan synthase catalytic subunit Bgs1)
- rlc1 (myosin II regulatory light chain Rlc1)
- mpg1 (mannose-1-phosphate guanyltransferase Mpg1)
- rgf3 (RhoGEF for Rho1, Rgf3)
- lkh1 (dual-specificity)
- sep1 (DNA-binding forkhead transcription factor Sep1)
- skb15 (p21-activated protein kinase inhibitor Skb15)
- rpb7 (DNA-directed RNA polymerase II subunit Rpb7)
- pkd2 (plasma membrane TRP-like calcium ion channel Pkd2)
- dss1 (proteasome regulatory particle lid subunit Dss1)
- rho1 (Rho family GTPase Rho1)
- mcs6 (transcription factor TFIIH associated cyclin-dependent protein kinase Mcs6)
- nrm1 (protein nrm1)
- wos2 (p23 chaperone protein wos2)
- spg1 (GTPase Spg1)
- pab1 (serine/threonine protein phosphatase PP2A regulatory subunit B-55 Pab1)
- dma1 (mitotic spindle checkpoint ubiquitin ligase Dma1)
- csc1 (FHA domain-containing protein)
- ace2 (DNA-binding transcription factor Ace2)
- ckb1 (CK2 family regulatory subunit Ckb1)
- naa25 (NatB N-acetyltransferase complex regulatory subunit Naa25)
- sec6 (exocyst complex subunit Exo3)
- sec9 (protein transport protein)
- lsg1 (Lsk1 complex gamma subunit lsg1)
- chs2 (chitin synthase-like protein 2)
- etd1 (Spg1-binding protein Etd1)
- rng2 (IQ motif containing GTPase activating protein)
- par1 (serine/threonine protein phosphatase PP2A regulatory subunit B-56 Par1)
- sgf73 (SAGA complex deubiquitinating submodule subunit Sgf73)
- grn1 (GTPase Grn1)
- ppb1 (calcium-dependent serine/threonine protein phosphatase calcineurin catalytic subunit Ppb1)
- myo1 (myosin I myo1)
- sec10 (exocyst complex subunit Sec10)
- ulp1 (SUMO deconjugating enzyme Ulp1)
- rng3 (UCS-domain protein Rng3)
- sec8 (exocyst complex subunit Exo4)
- mob1 (Sid2-Mob1 kinase complex regulatory subunit Mob1)
- pck1 (protein kinase C (PKC)-like Pck1)
- sid1 (PAK-like GC kinase Sid1)
- erg4 (C-24(28) sterol reductase Erg4)
- plo1 (Polo kinase Plo1)
- sid2 (serine/threonine protein kinase (NDR family) Sid2)
- pxl1 (paxillin-like protein Pxl1)
- bir1 (survivin Bir1)
- nuc2 (anaphase-promoting complex TPR lobe subcomplex subunit Apc3)
- imp2 (F-BAR domain protein Imp2)

Identifier: FYPO:0000133
Synonyms: elongated multinucleate cell during vegetative growth; long multinucleate vegetative cell
Parent terms: is a multinucleate vegetative cell; is a elongated vegetative cell; is a elongated multinucleate cell
Child terms with annotated genes: elongated multinucleate multiseptate vegetative cell, single septa between nuclei (36); inviable elongated multinucleate vegetative cell (30); viable elongated multinucleate vegetative cell (6); elongated multinucleate aseptate vegetative cell (27); curved, elongated, multinucleate multiseptate vegetative cell (1); elongated multinucleate multiseptate vegetative cell, irregular septum position (6); branched, swollen, elongated, multinucleate vegetative cell (2); elongated vegetative cell with more than four nuclei (2)
